Organism: Mus musculus
Source: Enrichr library ChEA 2022
Set type: target genes near binding peaks of a transcription factor in ChIP experiments
Resource: https://maayanlab.cloud/chea3/

Genes (645):
Aarsd1, Abcd2, Acp6, Acrbp, Acsf3, Acsm3, Actg2, Actr6, Acyp1, Adamts10, Adamts4, Akt3, Aldh7a1, Aloxe3, Amd1, Amotl2, Ampd3, Amt, Angptl3, Ank2, Ankrd33, Ankrd52, Ankrd55, Ano6, Anp32e,
Anxa6, Dao, Ap3b1, Ap4s1, Apbb1ip, Apof, App, Aptx, Arg1, Arhgap18, Arhgef11, Arih2, Arl15, Arpc2, Dok1, Asap1, Asb2, Asb4, Bnc1, Aspg, Asrgl1, Atcay, Atg16l1, Atoh1, Atp13a3,
Atp1a2, Atp6v0d2, Atp6v1c1, Atp6v1g3, Atp8b4, Axin1, B3gnt2, B4galnt3, Banf2, Batf3, Baz2a, Baz2b, Bcat1, Bhlhe41, Bin1, Brd2, Brd3, Btbd2, Btc, Bysl, C1ql1, C4b, Cacna1s, Cant1, Capza2,
Card10, Cbl, Cbr1, Ccdc28b, Ccdc6, Ccdc80, Ccl2, Ccl3, Ccl8, Ccnb2, Ccni, Ccr2, Ccr3, Cct8, Cd244a, Cd300lb, Cd44, Cd47, Cd6, Cd69, Cd9, Cdc42, Cdc42bpg, Cdc6, Cdh3,
Cdkn1a, Cdkn2d, Cdo1, Cep170, Cflar, Chchd6, Chpt1, Chrne, Chst3, Cimap1c, Cimip2b, Cldn15, Clec10a, Clec2d, Clec4d, Cnih4, Cnn2, Coil, Col11a2, Col4a5, Coro2a, Coro6, Cpeb3, Cpt1a, Cradd,
Crh, Crygd, Csnk1g2, Ctnnbip1, Ctnnd1, Ctu2, Cxcr4, Cxcr6, Cyb561, Cygb, Cyp1b1, Cytip, Cyth3, Cyth4, Dapk1, Dcakd, Dctn6, Ddhd1, Dennd2a, Dgat1, Dgkz, Dhrs3, Dhrs7b, Diras2, Dmp1,
Dnajc15, Dnajc7, Dnmt3a, Dock8, Dppa3, Dse, Dtnbp1, Dtx4, Dusp15, Dusp6, Dyrk3, Echdc2, Edem1, Eef1a1, Eepd1, Ehd1, Eid3, Eif2ak4, Eif2b2, Eif3b, Eif5a, Elmod2, Eml5, Emp1, Enpp5,
Entpd6, Epas1, Epcam, Ern1, Esrra, Etfa, Extl2, Fabp5, Fabp9, Fance, Fbf1, Fbxl14, Fbxo22, Fbxo4, Fcrla, Fem1c, Fgd4, Fgf7, Fkbp6, Flywch1, Fmnl2, Fmnl3, Fnbp1, Fnip1, Fos,
Fxn, Gabbr2, Galnt6, Gas2l3, Gbgt1, Gcc2, Gcnt1, Gcnt2, Gdap1l1, Get4, Gga1, Gga3, Ggta1, Gja10, Gjc2, Gldc, Glipr1l2, Cycs, Gmcl1, Gmeb1, Gmnn, Gna12, Gna13, Gp5, Gp9,
Gpr137c, Gpr155, Gprc5c, Grap2, Grb2, Grhl1, Grifin, Grm4, Gsdma, Gsdmd, Gsto1, Haus8, Hdc, Helb, Herc1, Hivep2, Hivep3, Hmg20a, Hmgcs2, Hpcal1, Hpgds, Hrh4, Hsd17b2, Hspa13, Id2,
Ifih1, Ifnar2, Ifnb1, Ikbke, Il10ra, Il17re, Insc, Insig1, Ints10, Ip6k3, Ipp, Irs2, Itgb5, Itln1, Itsn1, Jmjd1c, Jun, Kcna2, Kcng3, Elk3, Kdg4, Kif23, Kif27, Klf10, Klf6,
Klf7, Klhdc1, Klhdc8a, Klhdc9, Kng1, Krt80, Lcp2, Leng9, Lgi2, Lipa, Lipc, Lix1, Lmnb2, Lpar3, Lpar5, Lpcat3, Lpxn, Lrch1, Lrp1, Lrp4, Lrrc8c, Lrrk1, Lta4h, Ly9, Lypd3,
Madd, Bap1, Magi2, Magohb, Maml1, Map3k14, Map3k3, Map3k5, Map3k8, Mapkbp1, Mbd6, Mc1r, Med1, Med20, Med4, Metrnl, Mettl8, Mga, Mgat5, Mgst1, Mif4gd, Mkks, Mllt1, Mgat1, Morn4,
Mphosph9, Mpzl1, Mrc1, Mrpl4, Ms4a2, Msh6, Mst1, Msto1, Mtdh, Mthfd1l, Mthfsd, Mtpap, Mtpn, Mtus2, Mustn1, Mxi1, Myadm, Myh9, Mylip, Myo18a, N4bp2, Naa30, Naf1, Nav1, Nbr1,
Ndst1, Ndufb3, Ndufb9, Necap1, Nenf, Neurod2, Neurog1, Nherf1, Nme1, Nod1, Nod2, Notch1, Npas4, Npy, Nrbf2, Nsmce1, Ntng1, Nucleolin, Nudt15, Nufip1, Nvl, Ocln, Olig2, Onecut1, Oplah,
Oprl1, Otud3, Otud7b, Oxsr1, Pacrg, Palm, Pan3, Papss1, Parm1, Parvb, Patl1, Pdia2, Pdia5, Pdia6, Pdpk1, Pdrg1, Pecam1, Pelp1, Pfkm, Pgm1, Pgm2l1, Pgm5, Phgdh, Phlda1, Pias1,
Picalm, Pigm, Pigx, Pik3c2b, Pik3cd, Pik3r5, Pik3r6, Pim3, Pirb, Pkdcc, Pla2g3, Plcxd2, Plekhm3, Plekho1, Plekho2, Plod1, Plrg1, Plxna1, Pm20d1, Pml, Pnpt1, Podxl2, Pola2, Pold4, Polr1a,
Rbp7, Polr3gl, Pom121l2, Pomt1, Ppil4, Ppp2r3c, Prex1, Prkce, Prkch, Prnd, Prr15l, Psen2, Psmb4, Psmb6, Pgf, Ptgr2, Ptpn2, Ptrh2, Pygb, Qtgal, Rab17, Rab19, Rab20, Rab21, Rab33b,
Rab37, Rab8b, Rad21, Ranbp6, Rapgef1, Rapsn, Rars2, Rasgef1b, Rassf2, Rassf5, Rassf8, Rbm46, Rcc1, Rcsd1, Rere, Retn, Rgl1, Rgs1, Rgs13, Rgs8, Rhot1, Rims3, Rims4, Rnd1, Rnf114,
Rnf135, Rnf144b, Rnf180, Rnf24, Robo1, Rock2, Rpap3, Rpl6, Rplp1, Rprd1b, Rps6kl1, Rraga, Rtp3, S100a16, Sack1f, Sacs, Sart3, Scamp1, Scand1, Scpep1, Scyl2, Sdcbp, Sec24c, Sele, Sema3f,
Senp2, Senp5, Sla, Spic, Serpinb7, Sgk1, Sh2d3c, Sh3tc1, Shb, Shc4, Siglec1, Sin3b, Sir2l1, Slamf9, Slc15a3, Slc16a10, Slc16a11, Slc20a1, Slc22a3, Slc23a2, Slc25a28, Slc28a2, Slc29a4, Slc30a2, Slc39a10,
Slc39a7, Slc4a1ap, Slc9a3, Snx10, Snx22, Snx5, Snx6, Socs3, Socs6, Socs7, Sod1, Sos1, Sost, Spag4, Spata22, Spg21, Spg7, Srd5a2, Srf, Sstr4, St7l, Stat5b, Stk10, Stk38, Stmn1,
Stra8, Sun1, Supt6, Susd1, Taar9, Taf5l, Tatdn2, Tbc1d1, Tbc1d22a, Tbl1xr1, Tbxas1, Tc2n, Tdrd7, Tekt3, Tekt5, Tgfbr1, Tgfbr2, Thumpd1, Ticam2, Tmbim6, Tmcc1, Tmem115, Tmem120a, Tmem126b, Tmem130,
Tmem140, Tmem183a, Tmem201, Tmem218, Tmem231, Tmem39b, Tmem68, Tmem72, Tmem86b, Tmprss7, Tmx4, Tnfaip3, Tnfsf4, Tnip1, Tnip3, Tnnc1, Tomm20, Lcp1, Traip, Trex2, Trip11, Tsfm, Ttc3, Ttll9, Ttyh1,
Tuba1c, Txn2, Ubash3b, Ube2g2, Ube2v1, Ubiad1, Ubtd1, Uck2, Ucn2, Ucp1, Uggt2, Uhmk1, Unc13b, Usp18, Usp49, Usp6nl, Vav2, Vim, Vps54, Vwf, Wasl, Wdfy3, Wdr47, Wdr59, Wdr91,
Wdsub1, Wee1, Wfdc3, Wnt11, Wnt5b, Xirp1, Xkr7, Xpo5, Xrcc3, Xtbd1, Ybx2, Ydjc, Ywhag, Zc3h15, Zfp37, Zfp90, Zmynd8, Znrf4, Zscan10, Zyg11a

Set: PPARG 20176806 ChIP-Seq THIOMACROPHAGE Mouse
Study: PMID:20176806
